Organism: Rattus norvegicus
Source: miEAA, miRWalk GO mature

microRNAs (2):
rno-miR-494-3p, rno-miR-31a-5p

microRNA set: GO0042517 positive regulation of tyrosine phosphorylation of stat3 protein
